Congenital Prothrombin Deficiency
Rattus norvegicus, Rat Genome Database disease ontology annotations

An extremely rare autosomal recessive bleeding disorder characterized by low levels of circulating prothrombin. There are 2 main types: type I deficiency, known as true prothrombin deficiency or 'hypoprothrombinemia,' is defined as plasma levels of prothrombin being less than 10% of normal with a concomitant decrease in activity. Type II deficiency, known as 'dysprothrombinemia,' is characterized by normal or low-normal synthesis of a dysfunctional protein.

Identifier: DOID:9007075
Synonyms: HEREDITARY FACTOR II DEFICIENCY DISEASE; PROTHROMBIN DEFICIENCY, CONGENITAL
Parent terms: is a prothrombin deficiency
Evidence codes: ISO sequence orthology

Genes annotated directly (6):
- Atp6ap1 (ATPase H+ transporting accessory protein 1): ISO from ClinVar
- F10 (coagulation factor X): ISO from ClinVar PMID:25741868
- F2 (coagulation factor II, thrombin): ISO from OMIM; ISO from ClinVar PMID:10651742; ISO PMID:11154146
- F7 (coagulation factor VII): ISO from ClinVar
- Ggcx (gamma-glutamyl carboxylase): ISO from ClinVar PMID:25741868
- Vwf (von Willebrand factor): ISO from ClinVar PMID:16985174
